# Stenosis of foramen magnum

Organism: Homo sapiens
Source: DisGeNET, all sources
Class: Disease or Syndrome

Score below 0.1, mostly text-mined (6):
- CCNH (cyclin H)
- CD8B (CD8 subunit beta)
- HNRNPD (heterogeneous nuclear ribonucleoprotein D)
- NPPC (natriuretic peptide C)
- NUP37 (nucleoporin 37)
- UBXN2B (UBX domain protein 2B)

UMLS: C1535953
